GO term: ganglioside GT1b binding
Species: Rattus norvegicus
Database: Gene Ontology annotations
Description: Binding to ganglioside GT1b.
Identifier: GO:1905576
Parent terms: is a carboxylic acid binding; is a ganglioside binding
Aspect: molecular function
Evidence codes: IDA direct assay; IEA electronic annotation; ISO sequence orthology; ISS sequence or structural similarity

Genes annotated directly (3):
- Rtn4r (reticulon 4 receptor): enables, ISS; ISO
- Mag (myelin-associated glycoprotein): enables, IDA PMID:8995428; ISS; IEA; ISO
- Psap (prosaposin): enables, ISO
